Sh3rf3
Mus musculus, miEAA, miRTarBase mature

microRNAs (7):
- mmu-miR-136-5p
- mmu-miR-19b-3p
- mmu-miR-301b-3p
- mmu-miR-344b-3p
- mmu-miR-3473d
- mmu-miR-674-5p
- mmu-miR-7b-5p
